# ITGB5

Organism: Homo sapiens
Source: miEAA, miRTarBase mature

microRNAs (3):
- hsa-miR-155-5p
- hsa-let-7b-5p
- hsa-miR-335-5p
